kinetochore binding
Gallus gallus, Gene Ontology annotations

Binding to a kinetochore, a proteinaceous structure on a condensed chromosome, beside the centromere, to which the spindle fibers are attached.

Identifier: GO:0043515
Parent terms: is a binding
Aspect: molecular function
Evidence codes: IBA biological aspect of ancestor; IEA electronic annotation

Genes annotated directly (4):
- SPDL1 (spindle apparatus coiled-coil protein 1): enables, IBA; IEA
- TTK (TTK protein kinase): enables, IEA
- CENPH (centromere protein H): enables, IBA; IEA
- CENPE (centromere protein E): enables, IEA
